PMC6565568-MGG3-7-e721-s001.doc-0-ABL1 ABL1
Homo sapiens, Enrichr library Rummagene kinases

Study: PMC6565568
Set type: gene sets mined from supplementary tables of open-access papers
Resource: https://rummagene.com/

Genes (59):
ABL2, ACVR1B, ACVR2A, AJUBA, AKT1, AKT2, AKT3, ALK, ALOX12B, ANGPT1, ANGPT2, APC, APCDD1, AR, ARAF, ARFRP1, ARHGAP35, ARID1A, ARID1B, ARID2, ARID5B, ASXL1, ATM, ATR, ATRX,
AURKA, AURKB, AXIN1, AXIN2, AXL, B2M, B4GALT3, BACH1, BAK1, BAP1, BARD1, BCL2, BCL2A1, BCL2L1, BCL2L11, BCL2L2, BCL6, BCOR, BCORL1, BCR, BLM, BMPR1A, BRAF, BRCA1, BRCA2,
BRIP1, BTG1, BTK, C1QA, EML4, EMSY, ETV6, KIAA1549, ZNF217
